Genetta servalina: curated Gene Ontology annotations
Source: UniProt-GOA
Evidence codes: ISS sequence or structural similarity

mitochondrial inner membrane (cellular component, GO:0005743)
- MT-ND2 (NADH-ubiquinone oxidoreductase chain 2): located in, ISS

NADH dehydrogenase (ubiquinone) activity (molecular function, GO:0008137)
- MT-ND2: enables, ISS

mitochondrial electron transport, NADH to ubiquinone (biological process, GO:0006120)
- MT-ND2: involved in, ISS

mitochondrial respiratory chain complex I assembly (biological process, GO:0032981)
- MT-ND2: involved in, ISS
